Organism: Homo sapiens
Source: ChEA3 tissue library, muscle
Content: genes co-expressed with the factor in samples of this tissue

Co-expressed genes (300):
ZFP36L2, ZFP36, MUC1, CD248, CDC42EP4, FGFR1, CALHM2, ADAM33, DENND2D, PODN, RARG, CLU, RIN3, APBB1IP, METRNL, SERPING1, XPNPEP2, C1R, TIMP2, PLPP3, WIPF1, SNX33, SEMA3B, NUMBL, AC234582.1,
MRGPRF, TTC7A, ACKR3, LGALS3, C1S, KDSR, TNFRSF1A, RFX2, LRRN4CL, SOD3, BCL3, SCARA3, TMEM119, RNF24, KLF3, JUND, OSR2, FBLN2, OLFML1, RAB3IL1, RASSF2, PLEKHO2, GRK5, KLF2, PCOLCE,
CPA6, CEBPD, ANGPTL2, OAF, NBL1, MXRA8, RECK, ADCY3, FCGRT, GLIS2, OSR1, MTMR11, EML3, NFE2L2, ARHGAP20, SNX9, OR2A7, LLNLR-271C9.1, SLC8B1, LTBP4, NKX6-1, CXCL16, MDGA1, GPNMB, TWIST2,
PCDHGA12, STAT6, CYBRD1, CSF1, HRH1, FOXF2, VASN, MMP2, CLCA2, EPB41L2, VSIR, PALM, CDC42EP2, FAIM2, JUNB, NR4A2, RP5-1024G6.9, CBLN3, C1RL, LTBR, ADGRD1, PLEKHM1, ADM, FAM107B, PGM5P4,
ABCC1, EHBP1, ANKDD1A, JDP2, TBC1D2B, TNFRSF14, ARHGEF5, C17orf58, SOCS3, FMOD, ITIH5, CLDN23, CTSA, AKAP12, GJC2, CD81, G6PD, IL1R1, MAP3K12, CAMK2N1, PRELP, CD44, IRF4, C14orf132, PIP5K1C,
RARRES1, PCDHGC3, TCF7L2, TRERF1, EPAS1, MTMR9LP, MAPK3, CTSK, MAN2B1, VILL, NFATC4, EHD2, STXBP1, HDAC7, HIC1, APOL1, IRF1, DUSP1, HGSNAT, COL6A2, SGSH, IDUA, NAALADL1, CLIP3, MFAP4,
MAPK10, ABL1, S1PR2, CAMKK2, LRP10, LITAF, SGCE, ZDHHC1, CD302, PRSS12, PIANP, MYD88, CAPN5, IGFBP4, MFSD6, NPR2, ATP8B2, MNT, EGR1, ARAP1, ZBTB2, ELANE, MEDAG, PTGIS, GNL1,
MICALL2, TCF21, SORBS3, GSDMD, ARHGAP17, MMP17, AVPI1, IER5L, GPRC5A, CDC25B, SSH3, RASSF1, NR2F1, NADK, MGAT1, PRRX2, PPM1M, NLRP1, LPAR1, MAPK7, PRRT1, ARHGEF34P, ST6GALNAC6, C11orf96, IGFBP6,
JUN, PDCD4, PML, KCNIP3, FAM20A, ATF5, SH3PXD2B, EGFR, GSTM5, NTN1, ZNF385A, FOSB, FOS, KLF6, ITPKC, APPL2, CYBC1, GRN, PPL, GDF10, TMEM198B, SKI, ANKRD53, HLA-E, TFE3,
SLC1A5, CNOT12, MAN2B2, EVA1B, CRTAP, SPSB1, ITM2B, PLD2, GPR137B, BDKRB2, TPP1, CPZ, C2, SPON2, CPQ, SOCS1, PIK3IP1, EMP1, VAT1, EPS8L2, CREB3L1, TSHZ3, MYO1D, CTSO, TWSG1,
NAGLU, HLX, QSOX1, DEPP1, AKNA, FOXF1, PLA2G2A, CDC50B, TTLL3, RHBDF1, STOM, CABLES1, ROM1, PDGFRB, BOC, CREBL2, IL10RB, KANK2, SCPEP1, PPP1R1B, HPS1, PLBD2, FBLN5, MADCAM1, SAMD4B,
IL15RA, PHETA2, SLC9A9, SELE, FAM167B, GOLPH3, SBNO2, AIFM3, CES1, ABHD15, KCNA3, CYGB, CYB5R3, NFIL3, PRELID3A, EPHB6, COL6A1, SCAMP4, DAB2, PEPD, NIPAL2, PPP1R12C, ABHD17C, SMPDL3A, ARL4C

Transcription factor: KLF4 (KLF transcription factor 4)
